estradiol 17-beta-dehydrogenase [NAD(P)+] activity
Danio rerio, Gene Ontology annotations

Catalysis of the reaction: estradiol-17-beta + NAD(P)+ = estrone + NAD(P)H + H+. The activity can use NAD+ or NADP+ as the acceptor.

Identifier: GO:0004303
Parent terms: is a steroid dehydrogenase activity, acting on the CH-OH group of donors, NAD or NADP as acceptor
Aspect: molecular function
Evidence codes: IBA biological aspect of ancestor; IDA direct assay; IEA electronic annotation; ISS sequence or structural similarity

Genes annotated directly (3):
- hsd17b1 (hydroxysteroid 17-beta dehydrogenase 1): enables, IDA PMID:15026171; IDA PMID:17467981; IEA; IBA
- hsd17b12b (hydroxysteroid 17-beta dehydrogenase 12b): enables, IEA; ISS
- hsd17b12a (hydroxysteroid 17-beta dehydrogenase 12a): enables, IEA; ISS

Genes annotated directly: enables, IEA (4):
dhrs11b.1, dhrs11b.2, zmp:0000001048, dhrs11a

Shown not to apply (2):
- hsd17b2 (hydroxysteroid 17-beta dehydrogenase 2): enables, IDA PMID:17085046
- rdh8b (retinol dehydrogenase 8b): enables, IDA PMID:15026171
